GO term: 90S preribosome
Species: Xenopus tropicalis
Database: Gene Ontology annotations
Description: A large ribonucleoprotein complex considered to be the earliest preribosomal complex. In S. cerevisiae, it has a size of 90S and consists of the 35S pre-rRNA, early-associating ribosomal proteins most of which are part of the small ribosomal subunit, the U3 snoRNA and associated proteins.
Identifier: GO:0030686
Parent terms: is a preribosome
Child terms with annotated genes: Noc1p-Noc2p complex (1); Noc4p-Nop14p complex (2); Pwp2p-containing subcomplex of 90S preribosome (5); UTP-C complex (2); Mpp10 complex (3); PeBoW complex (3)
Aspect: cellular component
Evidence codes: IBA biological aspect of ancestor; IEA electronic annotation

Genes annotated directly (2):
- slx9 (SLX9 ribosome biogenesis factor): part of, IEA
- utp4 (UTP4 small subunit processome component): part of, IEA

Genes annotated directly: part of, IBA (11):
bms1 kri1 LOC100488585 LOC101733645 LOC116406508 LOC116408633 LOC116408634 nop9 srfbp1 tbl3 utp20

Further genes annotated to more specific terms (16):
pes1, imp4, imp3, mphosph10, bop1, noc2l, noc4l, wdr12, rrp7a, wdr36, utp6, pwp2, nol6, utp18, wdr3, nop14
